GO term: RNA splicing
Species: Candida dubliniensis CD36
Database: Gene Ontology annotations
Description: The process of removing sections of the primary RNA transcript to remove sequences not present in the mature form of the RNA and joining the remaining sections to form the mature form of the RNA.
Identifier: GO:0008380
Parent terms: is a RNA processing
Child terms with annotated genes: RNA splicing, via transesterification reactions (26); RNA splicing, via endonucleolytic cleavage and ligation (3)
Aspect: biological process
Evidence codes: IEA electronic annotation

Genes annotated directly (2):
- CD36_15180 (mRNA splicing protein): acts upstream of or within, IEA
- SMD2 (mRNA splicing protein): acts upstream of or within, IEA

Further genes annotated to more specific terms (29):
- CD36_17600 (uncharacterized protein)
- CD36_21090 (U2 snRNP complex subunit)
- SEN2 (tRNA splicing endonuclease subunit)
- PRP3 (U4/U6-U5 snRNP complex subunit)
- TRY2 (Try2p)
- CD36_26050 (uncharacterized protein)
- CD36_20690 (uncharacterized protein)
- CD36_11810 (U2-type spliceosomal complex subunit)
- CD36_10580 (uncharacterized protein)
- CD36_04540 (uncharacterized protein)
- CD36_20110 (tRNA splicing endonuclease subunit)
- CD36_11930 (uncharacterized protein)
- PRP45 (mRNA splicing protein)
- CD36_87390 (E3 ubiquitin-protein ligase)
- CD36_61330 (uncharacterized protein)
- PRP8 (U4/U6-U5 snRNP complex subunit)
- CD36_18520 (mRNA splicing protein)
- CD36_04720 (uncharacterized protein)
- CD36_80120 (mRNA splicing protein)
- CD36_81010 (uncharacterized protein)
- CD36_41270 (uncharacterized protein)
- CD36_45900 (mRNA splicing protein)
- SEN15 (Sen15p)
- CD36_20950 (U4/U6-U5 snRNP complex subunit)
- CD36_83280 (uncharacterized protein)
- DBR1 (RNA lariat debranching enzyme)
- SLU7 (mRNA splicing protein)
- CD36_52900 (mRNA splicing protein)
- SMD3 (mRNA splicing protein)
